# multiple sclerosis

Organism: Saccharomyces cerevisiae S288C
Source: Alliance of Genome Resources disease annotations
Evidence codes: IEA electronic annotation

A demyelinating disease that involves damage to the fatty myelin sheaths around the axons of the brain and spinal cord resulting in demyelination and scarring.

Associated genes (19):
- PTP1 (tyrosine protein phosphatase PTP1): implicated via orthology, IEA based on PTPN22 (Hsa), PTPRC (Hsa)
- BNI4 (Bni4p): implicated via orthology, IEA based on PHACTR2 (Hsa)
- SSA3 (Hsp70 family ATPase SSA3): marker via orthology, IEA based on HSPA8 (Hsa)
- GTT2 (glutathione transferase GTT2): implicated via orthology, IEA based on GSTT1 (Hsa)
- SSA2 (Hsp70 family chaperone SSA2): marker via orthology, IEA based on HSPA8 (Hsa)
- SMF1 (divalent metal ion transporter SMF1): implicated via orthology, IEA based on SLC11A1 (Hsa)
- SMF3 (putative divalent metal ion transporter SMF3): implicated via orthology, IEA based on SLC11A1 (Hsa)
- RHO1 (Rho family GTPase RHO1): marker via orthology, IEA based on RHOA (Hsa)
- RPD3 (histone deacetylase RPD3): marker via orthology, IEA based on HDAC1 (Hsa)
- HSC82 (Hsp90 family chaperone HSC82): implicated via orthology, IEA based on HSP90AB1 (Hsa)
- SMF2 (divalent metal ion transporter SMF2): implicated via orthology, IEA based on SLC11A1 (Hsa)
- ATP6 (F1F0 ATP synthase subunit a): implicated via orthology, IEA based on MT-ATP6 (Hsa)
- SSA1 (Hsp70 family ATPase SSA1): marker via orthology, IEA based on HSPA8 (Hsa)
- SSA4 (Hsp70 family chaperone SSA4): marker via orthology, IEA based on HSPA8 (Hsa)
- HSP82 (Hsp90 family chaperone HSP82): implicated via orthology, IEA based on HSP90AB1 (Hsa)
- PTP3 (tyrosine protein phosphatase PTP3): implicated via orthology, IEA based on PTPRC (Hsa)
- MIP1 (DNA-directed DNA polymerase gamma MIP1): implicated via orthology, IEA based on POLG (Hsa)
- PRE3 (proteasome core particle subunit beta 1): implicated via orthology, IEA based on PSMB9 (Hsa)
- AQY1 (Aqy1p): implicated via orthology, IEA based on AQP4 (Hsa)

Further genes annotated to more specific terms (1):
CTS2

Identifier: DOID:2377
Synonyms: acute fulminating multiple sclerosis; disseminated sclerosis; generalized multiple sclerosis; insular sclerosis; MS; MS (Multiple Sclerosis)
Parent terms: is a Demyelinating Autoimmune Diseases, CNS
Child terms with annotated genes: relapsing-remitting multiple sclerosis (5)
